increased circulating pancreatic peptide level
Mus musculus, Mouse Genome Informatics, Mammalian Phenotype annotations of single-gene genotypes

greater than the expected amount in the blood of the 36-amino acid pancreatic hormone that is secreted mainly by endocrine cells found at the periphery of the islets of Langerhans in response to ingestions, and regulates gastric secretion, gastric emptying, pancreatic enzyme secretion, and appetite

Identifier: MP:0014567
Synonyms: elevated circulating PPY amount
Parent terms: is a abnormal circulating pancreatic peptide level

Genes whose perturbation gives this phenotype (2):
- Npy4r (neuropeptide Y receptor Y4): Npy4r<tm1.1Hhz>/Npy4r<tm1.1Hhz> PMID:12000791; Npy4r<tm1.1Hhz>/Npy4r<tm1.1Hhz> PMID:12861009
- Npy2r (neuropeptide Y receptor Y2): Npy2r<tm1.1Hhz>/Npy2r<tm1.1Hhz> PMID:12072562; Npy2r<tm1.1Hhz>/Npy2r<tm1.1Hhz> PMID:12861009
